# rRNA (guanosine-2'-O-ribose)-methyltransferase activity

Organism: Saccharomyces cerevisiae S288C
Source: Gene Ontology annotations
Aspect: molecular function
Evidence codes: IEA electronic annotation

Catalysis of the reaction: S-adenosyl-L-methionine + rRNA = S-adenosyl-L-homocysteine + rRNA containing 2'-O-methylguanosine.

Genes annotated directly (1):
- SPB1 (27S pre-rRNA (guanosine2922-2'-O)-methyltransferase): enables, IEA

Identifier: GO:0070039
Synonyms: rRNA (guanosine-2'-O-)-methyltransferase activity
Parent terms: is a rRNA (guanine) methyltransferase activity; is a RNA 2'-O-methyltransferase activity
